# serotonin reuptake inhibitor resistant

Organism: Caenorhabditis elegans
Source: WormBase phenotype annotations

Animals fail to respond to the concentration of serotonin reuptake inhibitors that elicit a response in control animals. Alternatively, animals require increased concentration or longer exposure to this compound to elicit the response compared to control animals.

Genes whose perturbation gives this phenotype (1):
- mod-5 (Transporter): (allele) WBPaper00031915

Identifier: WBPhenotype:0000381
Parent terms: is a drug resistant
